# L-sorbose catabolic process

Organism: Candida tropicalis MYA-3404
Source: Gene Ontology annotations
Aspect: biological process
Evidence codes: IEA electronic annotation

The chemical reactions and pathways resulting in the breakdown of L-sorbose, the L-enantiomer of the ketohexose xylo-2-hexulose.

Genes annotated directly (3):
- CTRG_06023 (ESCRT-II subunit protein): acts upstream of or within, IEA
- PGA56 (Pga56p): acts upstream of or within, IEA
- SOU1 (Sou1p): acts upstream of or within, IEA

Identifier: GO:0042850
Synonyms: L-sorbose breakdown; L-sorbose catabolism; L-sorbose degradation
Parent terms: is a hexose catabolic process
